Organism: Mus musculus
Source: Gene Ontology annotations
Aspect: biological process
Evidence codes: IBA biological aspect of ancestor; IDA direct assay; IEA electronic annotation; IGI genetic interaction; IMP mutant phenotype; ISO sequence orthology; ISS sequence or structural similarity; TAS traceable author statement

Genes annotated directly (41):
- Adgrg1 (adhesion G protein-coupled receptor G1): acts upstream of or within, ISO | involved in, ISS; IEA; ISO
- Arhgap27 (Rho GTPase activating protein 27): involved in, ISS; ISO
- Arhgap32 (Rho GTPase activating protein 32): acts upstream of or within, ISO PMID:12454018
- Arhgdia (Rho GDP dissociation inhibitor alpha): acts upstream of or within, IDA PMID:15093731 | involved in, IEA; IBA
- Arhgdib (Rho, GDP dissociation inhibitor beta): involved in, IEA; IBA
- Arhgdig (Rho GDP dissociation inhibitor gamma): involved in, IEA; IBA
- Arhgef12 (Rho guanine nucleotide exchange factor 12): acts upstream of or within, ISO | involved in, IEA
- Baiap2 (brain-specific angiogenesis inhibitor 1-associated protein 2): acts upstream of or within, TAS PMID:10814512
- Bcl6 (B cell leukemia/lymphoma 6): acts upstream of or within, IGI with Rhoa (occurs in macrophage; occurs in bone marrow) PMID:15860730
- Cavin4 (caveolae associated 4): acts upstream of or within, ISO PMID:18332105
- Cdc42 (cell division cycle 42): acts upstream of or within, TAS PMID:10490598
- Cdc42ep1 (CDC42 effector protein 1): acts upstream of or within, IDA PMID:10490598 | involved in, IBA
- Cdc42ep4 (CDC42 effector protein 4): acts upstream of or within, IDA PMID:10490598 | involved in, IBA
- Cdc42ep5 (CDC42 effector protein 5): acts upstream of or within, IDA PMID:10490598 | involved in, IBA
- Celsr1 (cadherin, EGF LAG seven-pass G-type receptor 1): acts upstream of or within, IMP (occurs in lung) PMID:20223754
- Cnksr1 (connector enhancer of kinase suppressor of Ras 1): acts upstream of or within, ISO
- Ctnnal1 (catenin alpha like 1): acts upstream of or within, ISO | involved in, IEA; IBA
- Eps8l1 (EPS8 signaling adaptor L1): involved in, IBA; ISO
- Eps8l2 (EPS8-like 2): involved in, IBA; IEA; ISO
- Gna12 (guanine nucleotide binding protein, alpha 12): acts upstream of or within, IDA PMID:10037795 | involved in, IEA; IBA
- Gna13 (guanine nucleotide binding protein, alpha 13): acts upstream of or within, IDA PMID:10037795; ISO | involved in, IEA; IBA
- Hacd3 (3-hydroxyacyl-CoA dehydratase 3): acts upstream of or within, IDA PMID:10747961
- Mcf2l (mcf.2 transforming sequence-like): acts upstream of or within, IDA PMID:12637522
- Myo9b (myosin IXb): acts upstream of or within, IMP PMID:20566876 | involved in, IEA; ISO
- Nfix (nuclear factor I/X): acts upstream of or within, IMP PMID:32183151
- Ngfr (nerve growth factor receptor (TNFR superfamily, member 16)): involved in, IBA; IEA; ISO
- Pdpn (podoplanin): involved in, ISS; ISO
- Pecam1 (platelet/endothelial cell adhesion molecule 1): acts upstream of or within, IMP PMID:12890700
- Phactr4 (phosphatase and actin regulator 4): involved in, IMP PMID:22215812
- Pth (parathyroid hormone): involved in, ISO; IEA
- Rhoa (ras homolog family member A): acts upstream of or within, TAS PMID:7888179; ISO PMID:29453251 | involved in, IMP (part of semaphorin-plexin signaling pathway) PMID:22019888; ISS; IBA; IEA; 1 more
- Rhog (ras homolog family member G): acts upstream of or within, ISO
- Rhoj (ras homolog family member J): acts upstream of or within, IDA PMID:10967094
- Ripor1 (RHO family interacting cell polarization regulator 1): involved in, ISS; IEA; ISO
- Rock1 (Rho-associated coiled-coil containing protein kinase 1): acts upstream of or within, ISO PMID:18332105 | involved in, IEA; IBA; ISO
- Rock2 (Rho-associated coiled-coil containing protein kinase 2): acts upstream of or within, ISO PMID:18332105 | involved in, IEA; IBA; ISO
- Rtkn (rhotekin): involved in, ISS; IEA; ISO
- Srgap1 (SLIT-ROBO Rho GTPase activating protein 1): acts upstream of or within, IDA PMID:11672528
- Synj2bp (synaptojanin 2 binding protein): acts upstream of or within, IDA PMID:11882656
- Tax1bp3 (Tax1 (human T cell leukemia virus type I) binding protein 3): involved in, ISS; IEA; ISO
- Vangl2 (VANGL planar cell polarity 2): acts upstream of or within, IMP (occurs in lung) PMID:20223754

Genes annotated directly: involved in, IBA (9):
- Arhgap35 (Rho GTPase activating protein 35)
- Arhgap5 (Rho GTPase activating protein 5)
- Cdc42ep2 (CDC42 effector protein 2)
- Cdc42ep3 (CDC42 effector protein 3)
- Eps8 (EGFR pathway substrate 8)
- Eps8l3 (EPS8-like 3)
- Gm14137 (predicted gene 14137)
- Nradd (neurotrophin receptor associated death domain)
- Racgap1 (Rac GTPase-activating protein 1)

Genes annotated directly: involved in, ISO (7):
- Adrb1 (adrenergic receptor, beta 1)
- Agtr1a (angiotensin II receptor, type 1a)
- Agtr1b (angiotensin II receptor, type 1b)
- Arhgef7 (Rho guanine nucleotide exchange factor)
- Ednra (endothelin receptor type A)
- Pin1 (peptidyl-prolyl cis/trans isomerase, NIMA-interacting 1)
- Pin1rt1 (peptidyl-prolyl cis/trans isomerase, NIMA-interacting 1, retrogene 1)

Genes annotated directly: involved in, IEA; ISO (4):
Arhgef11, Lrrk2, Cdh13, Col1a2

Further genes annotated to more specific terms (3):
- Ntn1 (netrin 1)
- Was (Wiskott-Aldrich syndrome)
- Shtn1 (shootin 1)

GO term: Rho protein signal transduction
An intracellular signaling cassette in which a small monomeric GTPase of the Rho subfamily relays a signal.
Identifier: GO:0007266
Synonyms: Rho mediated signal transduction
Parent terms: is a small GTPase-mediated signal transduction
Child terms with annotated genes: Cdc42 protein signal transduction (3)
